Organism: Homo sapiens
Source: DSigDB
Evidence: PubChem bioassay activity

Targets (3):
- CYP2D6 (cytochrome P450 family 2 subfamily D member 6 (gene/pseudogene)): Potency 0.3981 uM
- CYP3A4 (cytochrome P450 family 3 subfamily A member 4): Potency 7.9433 uM; Potency 15.8489 uM
- NR3C1 (nuclear receptor subfamily 3 group C member 1): Potency 18.9959 uM

Compound: Rilmenidine
